Organism: Saccharomyces cerevisiae S288C
Source: Gene Ontology annotations
Aspect: molecular function
Evidence codes: IBA biological aspect of ancestor; IDA direct assay; IEA electronic annotation; RCA reviewed computational analysis

Genes annotated directly (1):
- ERG6: enables, IDA PMID:18563465; IDA (part of ergosterol biosynthetic process; occurs in endoplasmic reticulum; has input zymosterol; has output fecosterol) PMID:6363386; IEA; IBA; 1 more

GO term: sterol 24-C-methyltransferase activity
Catalysis of the reaction: S-adenosyl-L-methionine + zymosterol = fecosterol + H+ + S-adenosyl-L-homocysteine.
Identifier: GO:0003838
Synonyms: delta(24)-sterol C-methyltransferase activity; sterol 24C methyltransferase activity
Parent terms: is a C-methyltransferase activity; is a S-adenosylmethionine-dependent methyltransferase activity
